Kinase: CLK3 (CDC like kinase 3)
Species: Homo sapiens
Database: KEA3, STRING.bind library
Content: physical partners from STRING

Interacting proteins (20):
PABPC4 TRA2B USP9X FKBP5 RBBP6 TP53 USP7 GPATCH8 HNRNPC PRMT1 PABPC1 THRAP3 TRA2A SRSF7 BCLAF1 KPNA1 RSRP1 SRRM2 LRRC1 SCRIB
